PMC5342763-oncotarget-07-75585-s002.xlsx-Pattern 6 Down During NED-Supplementary File 1 Pattern 6 Genes Down-Regulated In LNCaP-DHT
Homo sapiens, Enrichr library Rummagene signatures

Study: PMC5342763
Set type: gene sets mined from supplementary tables of open-access papers
Resource: https://rummagene.com/

Labelled down (238):
DCAF4L2, LY96, HES6, SCRG1, MROH2A, CD33, VEGFA, FCRL3, KIF9, SPRR4, TRIM49D1, TRIM49, DCAF4, CNTNAP3B, TAC4, AUNIP, TAGLN3, TREH, DCAF4L1, LRRIQ1, CPXM2, ADAM7, CTH, STUM, CDH26,
SLC26A8, BMPR1B, ATP2C2, KNG1, LRRC32, SLC25A19, ATF3, DOCK8, RNLS, HYDIN, TM4SF5, TCHH, MEGF11, CLEC1A, PLA2G5, HEG1, LGALS8, MUC6, CFAP58, FGFR3, PTGER4, ST6GALNAC1, TERT, ASPN, DLX1,
DGKB, TMPRSS2, TRIM51G, RASSF1, TBX15, HK2, TUBA3D, GHRHR, RGS16, GPR19, ANGPT2, CSRP2, LOXL3, MOCOS, APLN, ADH1A, FHDC1, TRIM43B, KLF4, GLRX2, TRIM7, FGF21, PGC, ACSS3, OTULIN,
PDIA5, TRIM77, FXYD3, TNFAIP8, TRIM49D2, ARSG, H2AC8, SOHLH1, LAT2, SLC43A1, GATD3, NMUR1, DDIT3, TRIM51, FJX1, GGCT, KRT19, H2AC4, SERPIND1, KIF24, SLC45A3, SERPINI2, FIBIN, PPFIBP2, FCAMR,
WDR54, KL, CD209, DOK3, DDB2, PLIN5, OAF, TRIM49B, GAL, CNTNAP3, PRSS2, ARMCX4, VGF, YARS1, LPAR3, CLCA4, PNKD, TGM1, ECE2, TTC29, NBR1, TAF4B, FNDC1, AQP12A, SPATA18,
VGLL1, PRDM9, GP6, ATP10A, OAT, KLK4, SERPINA9, STK39, ADARB2, SLC49A3, F5, NPPC, P2RX5, LAMA1, PTCRA, MUC4, TNS4, PRSS3P2, SIGLEC6, SLC35A4, SNCA, ESPN, FAM186A, ORM1, AQP12B,
TRIM43, TMEM121B, NR5A1, SERPINF2, CUX2, TUBA3C, RARRES2, PCK2, TRPM8, DERL3, KLK1, NNMT, MT2A, PRSS3, PPP1R14D, TRIM49C, PRSS1, GADD45A, RASGRF1, GRPR, ABHD2, TRIM64B, MROH1, MAK, TM4SF1,
ORM2, TNFAIP2, HS1BP3, SULF2, CNGB3, FKBP5, PDE2A, SLC6A9, TMEM150B, ADAMTSL1, NCALD, IRS2, TRIM64C, MAF, LAMC3, H3C14, KLF7, PTN, RADIL, ANK1, PRAG1, DOCK11, GPR158, REEP4, MT1X,
KLHDC7B, H3C15, TTN, KISS1R, ICAM5, CDKN1A, CNTNAP3C, SLC19A3, OR7A2P, SLC25A33, TRIM64, GRIK3, LRG1, EXOSC5, PRDM7, HDAC4, ACSM3, ADRB2, FCRL5, DLX2, ADH1C, AADAT, VWA5B1, HOMER2, H3C13,
OR51I2, ABCC4, ADH1B, MPP4, HPGD, C3, CCDC88B, CAB39L, NKX3-1, PNLIP, HHIPL2, POU2F2, SPOCK1
